Increased T Cell Derived Lymphoma Incidence MP:0002024
Mus musculus, Enrichr library MGI Mammalian Phenotype Level 4 2024

Set type: genes associated with a phenotype
Resource: http://www.informatics.jax.org/

Genes (50):
- Hace1 (HECT domain and ankyrin repeat containing, E3 ubiquitin protein ligase 1)
- Ifng (interferon gamma)
- Cdkn2a (cyclin dependent kinase inhibitor 2A)
- MIR146A
- Cop1 (COP1, E3 ubiquitin ligase)
- Pten (phosphatase and tensin homolog)
- Xrcc6 (X-ray repair cross complementing 6)
- Ikzf1 (IKAROS family zinc finger 1)
- Ndrg2 (N-myc downstream regulated gene 2)
- Cdkn1a (cyclin dependent kinase inhibitor 1A)
- Chd2 (chromodomain helicase DNA binding protein 2)
- Rnf8 (ring finger protein 8)
- Pold1 (polymerase (DNA directed), delta 1, catalytic subunit)
- Brca2 (breast cancer 2, early onset)
- Spi1 (Spi-1 proto-oncogene)
- Pms2 (PMS1 homolog2, mismatch repair system component)
- E2f1 (E2F transcription factor 1)
- Cdkn2c (cyclin dependent kinase inhibitor 2C)
- Lig4 (ligase IV, DNA, ATP-dependent)
- H2ax (H2A.X variant histone)
- Pole4 (polymerase (DNA-directed), epsilon 4 (p12 subunit))
- Mgmt (O-6-methylguanine-DNA methyltransferase)
- Zeb1 (zinc finger E-box binding homeobox 1)
- Brca1 (breast cancer 1, early onset)
- Bmf (BCL2 modifying factor)
- Prf1 (perforin 1 (pore forming protein))
- Prkdc (protein kinase, DNA activated, catalytic polypeptide)
- Trp73 (transformation related protein 73)
- Msh2 (mutS homolog 2)
- Trp53 (transformation related protein 53)
- Mdm2 (MDM2 proto-oncogene)
- Skil (SKI-like proto-oncogene)
- Atm (ataxia telangiectasia mutated)
- Mcm4 (minichromosome maintenance complex component 4)
- Srpx (sushi-repeat-containing protein)
- Prdx1 (peroxiredoxin 1)
- Tcf3 (transcription factor 3)
- Trp53bp1 (transformation related protein 53 binding protein 1)
- Mtf1 (metal response element binding transcription factor 1)
- Rad50 (RAD50 double strand break repair protein)
- TP53BP2
- Nbn (nibrin)
- Epm2a (epilepsy, progressive myoclonic epilepsy, type 2 gene alpha)
- Atad5 (ATPase family, AAA domain containing 5)
- Mlh1 (mutL homolog 1)
- Pml (promyelocytic leukemia)
- Egr1 (early growth response 1)
- Kras (Kras proto-oncogene, GTPase)
- Runx1 (runt related transcription factor 1)
- Stk38 (serine/threonine kinase 38)
